immunodeficiency 58
Rattus norvegicus, Rat Genome Database disease ontology annotations

A combined T cell and B cell immunodeficiency characterized by defective T-cell function with decreased Treg cells and deficient CD3/CD28 costimulation responses in both CD4+ and CD8+ T cells, variable impairment in B-cell function, early-onset skin lesions, recurrent respiratory infections or allergies, and chronic persistent infections that has material basis in homozygous or compound heterozygous mutation in the CARMIL2 gene on chromosome 16q22.1.

Identifier: DOID:0111984
Synonyms: IMD58; severe combined immunodeficiency due to CARMIL2 deficiency
Parent terms: is a autosomal recessive disease; is a combined T cell and B cell immunodeficiency
Evidence codes: ISO sequence orthology

Genes annotated directly (1):
- Carmil2 (capping protein regulator and myosin 1 linker 2): ISO from OMIM; ISO from ClinVar PMID:16199547
